Organism: Homo sapiens
Source: Human Protein Atlas

Genes (743):
GPRC5D, OR4D1, GALR2, OR52B2, OR8G1, ADGRD1, GRM3, QRFPR, OR1Q1, OR52N1, OR4C16, OR1A2, TAS2R60, GPR65, GPR18, GPER1, OR7C1, GPR101, CCR3, ADGRG6, OR1J2, OR13C8, NPBWR1, OR51B5, GPR146,
GPR19, OR4D2, GPR42, TAS2R10, OR10A4, OR4F15, GRM6, HRH4, OR2A7, OR6B1, OR9G1, FZD6, NPFFR1, GPR20, OR52E4, OR4F17, FZD9, TAS2R1, HCAR3, TAS2R14, ACKR1, SSTR2, OR51I1, OR6N1, OR52H1,
CCR7, OR4C11, TSHR, GPR149, TACR1, OR1A1, S1PR2, AGTR1, LPAR2, OPN3, OR8H3, MCHR1, LHCGR, OR2F1, TAAR2, NTSR2, GPR55, FZD4, GPR26, OR2T29, OR7G2, NMUR2, ADRB2, ACKR4, OR2T12,
GPR85, OR2S2, GPR75, OR5D13, TAS1R2, OR2AG1, GPR88, GABBR1, OR52J3, OR4M1, PTAFR, OR1N1, MRGPRE, OR1I1, OR52D1, OR4D6, OR6C68, PRLHR, OR51F2, OR6F1, GPR3, MLNR, OR6C74, MTNR1B, OR2A1,
CNR1, OR10T2, OR4C15, ADGRB2, ADGRE5, OR5AK2, OR2T27, OR9I1, OR2J2, OR51E1, ADGRF1, OR4E1, P2RY10, FZD10, OR4C3, GPR27, TAAR1, OR10K1, OR2A12, OR1C1, OR14J1, MRGPRG, CXCR6, C3AR1, HTR1F,
NMBR, OR8I2, ADGRA1, OR6M1, GALR3, OR5K3, TAS2R5, OR7D4, TAS2R19, BDKRB1, GPR33, CELSR3, OR4S1, OR6V1, OR13H1, OR7A17, OR51B6, OR1E1, OR2M4, GPR22, FPR1, OR8K3, LPAR3, OXER1, TAS2R43,
OR6C6, OR4D10, CXCR1, CELSR1, ADRA1A, OR4K2, OR7E24, GRM7, OR10C1, OR6C70, CCR5, OR2D3, ADRA2A, OR2C1, OR5AC2, OR5M3, OR51A7, AGTR2, TAS2R3, GPR150, OR10X1, OR51S1, OR4F6, MAS1L, GPR4,
ADGRV1, LPAR6, OR2AE1, OR52E2, OR5D16, VN1R2, OR5W2, GPR135, S1PR1, GPR39, OR10G7, OR7D2, OR1D2, OR2D2, OR4F29, FFAR2, GHSR, GHRHR, NPY1R, OR52M1, ADRA2B, OR52A1, VIPR2, FZD7, ADRB3,
OR2A5, CXCR2, ADORA2A, FFAR3, OR6J1, OR5M8, HTR1D, TAS2R16, OR5M11, OR2K2, OR51B2, SSTR3, HTR1B, HRH2, OPN1LW, LGR5, OR2T35, GPR6, HTR2A, TBXA2R, RHO, OR2AG2, OR4B1, MC2R, OR2T10,
OR10J5, GPR153, MRGPRX1, ADRA1D, DRD1, OR4M2, OR4D9, OR6A2, OR51A4, CHRM1, EDNRB, GPR31, OR5K4, OR2T11, OR4A16, OR8B4, OR56B1, OR1F1, OR8K1, FPR2, TAS2R38, OR4N5, OR14K1, PROKR1, OR13C2,
NPY2R, S1PR4, OR2G3, OR5K2, OR6P1, GPR34, MTNR1A, OR6B3, OR8B8, GPBAR1, OR4P4, EDNRA, OR5H14, OR2G6, OR5B3, OR8D2, HTR6, OR52B6, BDKRB2, CRHR1, MC5R, OR9A2, OR8H1, OR2W1, PTGER4,
FPR3, OR2AP1, OR1D5, RGR, OR56B4, OR2L13, OR6T1, S1PR5, OR2F2, VIPR1, ADGRE3, OR5V1, ADGRL4, OR2H1, OR52K1, OR51I2, GPR162, P2RY11, DRD4, MCHR2, CELSR2, LPAR5, ADGRL2, PTH1R, OR2B11,
CCRL2, SSTR1, CCR4, RXFP4, OPRD1, C5AR1, OR5A1, MC1R, HTR5A, OR8U3, OR5B12, F2RL2, MRGPRF, GRM2, GPR158, OR52E6, ADRA1B, OR1L1, CXCR4, CASR, OR11A1, OR10P1, TAS2R9, OR51M1, OR10H3,
OR10A2, ADCYAP1R1, OR2A14, TAAR5, OR2B2, OR10G4, P2RY2, OR51E2, OR8D1, OR2AT4, OR2T8, OR1B1, OR52B4, OR14C36, GNRHR, ADGRF3, OR52N2, ADGRE1, OR6C2, PTGIR, CHRM4, HTR1E, PTH2R, OR5H15, OR52R1,
OR4K14, SSTR5, NTSR1, GPR160, OR9Q1, OR10H5, NPBWR2, OR2A4, MAS1, OR10A6, OR52L1, OR10A5, OR5B21, GPR119, HTR2C, FZD3, OR6C75, OR10G6, OR5M9, TAS2R20, OR1E2, ADRA2C, OR51A2, FSHR, OR5K1,
P2RY8, OR2B3, OR13C5, OR5M10, PTGDR, OR4K1, F2RL1, OR4F3, OR13G1, OR7C2, BRS3, OR6K3, OXGR1, VN1R1, GIPR, HCAR1, OR5D18, GPR25, OR10G8, AVPR1A, OR10AG1, GPRC5C, TAS2R7, RXFP3, TAAR9,
OR52W1, OR2AJ1, GPR52, AVPR1B, FFAR1, KISS1R, OR6C65, OR11L1, AVPR2, HTR2B, OR6C76, SMO, OR52K2, OR2T2, OR8A1, MRGPRX3, OR6K2, CYSLTR2, CX3CR1, OR51G1, TAAR8, OR5D14, ADORA1, RXFP2, OR4C12,
OR4X2, OR8B2, OR10Q1, TAS2R8, OR2V1, OR56A5, OR4L1, OR52I1, OR2M5, ADORA3, GPR37, OR13C4, GABBR2, OR13F1, OR10K2, ADGRA2, ADGRF4, GPR45, TAS2R50, GPR32, OR10H1, CHRM3, OR8U1, OR10H2, OR11H6,
GPR157, NMUR1, VN1R4, OR10G9, CCR1, OR7A10, OR2L5, OR4S2, OR1J1, ADGRG5, NPFFR2, OR2T5, ADRB1, GPR61, GPR161, OR51F1, PTGER1, OR2M2, CCKAR, LPAR4, P2RY13, DRD2, HTR7, OR52N5, OR5H2,
GPRC6A, GPR148, TACR3, ADGRB1, ADGRG2, OR1L4, PTGER2, OR1N2, OR1L8, OR5C1, OR2T33, OR6Y1, ACKR5, OR51Q1, OR5AP2, OR12D3, CCR10, HTR4, OR10D3, TAS2R13, MRGPRD, TAS2R46, GPR171, OR4N2, OR4A47,
HCAR2, OR5AU1, TAS2R31, OR4C13, GPR156, OR13J1, OR1L6, OR2A42, OR5L2, GPR82, APLNR, GPR62, OR10W1, GPR17, OR8H2, NPY5R, TAS1R3, OR52E8, GPR78, OPN4, GPR139, OR2C3, OR5L1, TAS2R42, P2RY1,
P2RY4, CMKLR2, CCKBR, OR11H12, FZD1, OR12D2, OXTR, OR5B2, OR6C4, PTGFR, LGR6, MC4R, HRH1, ADGRG4, OR4X1, GPR141, TRHR, MC3R, OR2T6, OR4N4, FZD2, OR1J4, OR2L3, NPSR1, OR11H2,
OR10Z1, ACKR3, P2RY6, OR2L8, GRM4, OR5AS1, CCR2, GPR35, TAS1R1, GPR63, OR6S1, GPR87, PTGDR2, GPR142, HRH3, OR4A5, OR5H6, OR7G3, OR7G1, TAAR6, P2RY12, ADGRG1, OR6X1, OR5J2, GRM1,
OR6C3, RXFP1, OR2L2, TACR2, CCR9, GPR174, OR51B4, CMKLR1, GRM8, MRGPRX4, OR2A2, CXCR5, OR4C5, GPR15, GPR37L1, HCRTR1, CXCR3, OR2H2, TAS2R30, HTR1A, UTS2R, OR8D4, CHRM2, OR2T3, CRHR2,
OR10A3, OR10V1, OR4K13, OR5B17, GLP1R, OR2M7, OR8J3, OR4D11, ADGRG7, ADGRB3, ADGRL3, OR10G2, OR6B2, OR51T1, OR52N4, OPRM1, GPR84, OPN1MW, OR5P2, FFAR4, OR2B6, CALCRL, ADGRE2, FZD5, MRGPRX2,
OR5F1, OR4C6, CCR8, FZD8, OR1K1, OR10H4, RRH, P2RY14, S1PR3, OR56A3, OR5AR1, OR13A1, GALR1, OPRL1, GPR50, ACKR2, C5AR2, GPR173, GLP2R, GPR152, OR5I1, OR2Y1, GPR183, ADORA2B, OR4F16,
OR2W3, OR4F21, GPR143, OR4K15, OR5M1, GPR83, OPN5, OR3A1, OR10AD1, OR6C1, OR8B12, TAS2R39, OR2M3, GRM5, CNR2, OR52A5, GRPR, GPRC5A, LTB4R2, ADGRF5, OR1G1, OR1M1, OR10G3, OR9A4, CCR6,
NPY4R, OR8B3, F2RL3, OR13C9, OR2V2, GPR151, PROKR2, OR5AN1, OR1L3, OR8K5, OR8J1, OR14A16, TAS2R40, OR2J3, OR4C46, OR5P3, OR2Z1, OR52E5, PTGER3, OR2G2, OR14I1, HCRTR2, GPR12, SSTR4, OR10A7,
TAS2R41, OR51G2, LPAR1, ADGRL1, GPRC5B, SUCNR1, OR6N2, LGR4, GPR132, DRD3, OR10J1, OR56A4, OR14A2, OR5H1, OR9Q2, SCTR, ADGRA3, GPR21, OR2J1, GPR176, OR2T34, TAS2R4, OR6Q1, OR5T1, GPR68,
OR7A5, LTB4R, OPRK1, OPN1SW, XCR1, OR5A2, OR51L1, OR4K17, CYSLTR1, DRD5, OR51D1, F2R, OR4K5, ADGRG3, OR4D5, OR2A25, GCGR, CHRM5

Gene class: G-protein coupled receptors
